immunoglobulin mediated immune response
Homo sapiens, Harmonizome dataset GO Biological Process Annotations 2025

An immune response mediated by immunoglobulins, whether cell-bound or in solution. (Gene Ontology, GO_0016064)

Link: http://amigo.geneontology.org/amigo/term/GO:0016064
Set type: biological process
Association: gene-biological process associations from curated gene annotations
Measurement: association by literature curation

Genes (20):
- CARD9 (caspase recruitment domain family member 9)
- CD19 (CD19 molecule)
- CD27 (CD27 molecule)
- CD74 (CD74 molecule)
- CD81 (CD81 molecule)
- CSF2RB (colony stimulating factor 2 receptor subunit beta)
- FCER1A (Fc epsilon receptor Ia)
- FCER1G (Fc epsilon receptor Ig)
- FCGR2B (Fc gamma receptor IIb)
- FCMR (Fc mu receptor)
- FCRLB (Fc receptor like B)
- IGL (immunoglobulin lambda locus)
- IGLL1 (immunoglobulin lambda like polypeptide 1)
- IGLL5 (immunoglobulin lambda like polypeptide 5)
- IL2RB (interleukin 2 receptor subunit beta)
- IL9R (interleukin 9 receptor)
- LOC102723407 (immunoglobulin heavy variable 4-38-2-like)
- LOC102724971 (putative V-set and immunoglobulin domain-containing-like protein IGHV4OR15-8)
- TLR8 (toll like receptor 8)
- ZP3 (zona pellucida glycoprotein 3)
